FOXL2 (forkhead box L2)
Homo sapiens, ChEA3 tissue library, fibroblast

Content: genes co-expressed with the factor in samples of this tissue

Co-expressed genes (300):
EMILIN2, NFIX, IRX5, TWIST2, IRX1, SLIT3, TAFA5, TGFBR3, METRNL, LRRN4CL, TMEM119, MTSS2, CUEDC1, VSTM4, RXRA, ZBTB7A, VASN, COL6A1, JDP2, COL6A2, HTRA1, HOXC6, ZNF358, CSF1, ST6GALNAC6,
LYNX1, TNFSF12, TIMP2, RIN3, ISLR, RECK, SNX9, IQSEC1, FBLN2, GREM2, PLEKHM2, IRX2-DT, NUMBL, ABCA2, SRC, DIRAS1, ADAMTSL1, EN1, AHRR, VIM, PAM, CYTH3, PCDHGC3, CTDNEP1, CYB5R3,
RAPGEF1, HSPB7, NFATC4, MYO1D, SP9, FOXL2NB, SKI, S100A4, CTSZ, NRN1, ACE, KANK2, PDE4A, XG, FBLN7, HOXC8, ZCCHC24, TRIM8, HOXD11, TTC7A, TNRC18, CIZ1, ADM, PNMA8B, VGLL3,
SNX33, ARHGAP35, PLCD3, ADCY7, RAB11FIP3, PLPP3, CD81, SLC66A2, LAMP1, NFASC, PRRX2, LAMB2, CERCAM, EMP1, PCDHGA12, LOXL1, SORBS3, MLLT1, SLC49A3, GDPD5, CBX7, OSBPL5, GNA11, WDTC1, RAB11FIP5,
BMPER, F10, ZDHHC8, UBXN6, ADRA2A, SMPD1, HOXD8, CD68, CYB561, NUCB1, RAD23B, RARG, ERGIC1, CTSB, KCNIP3, CD109, IRX2, TRAK1, KCNS2, CTDSP1, FYN, LRP10, ZER1, ZBTB47, ADAMTSL4,
NDST1, PIP5K1C, STAT6, PDGFRB, HHIPL1, RAB3IL1, OPLAH, ADGRA2, ZBTB4, ESYT2, ACVRL1, HOXD4, BTBD2, MMP2, ABL1, EHBP1, PDZRN3, CIC, PLEKHO2, NSMF, WIZ, THBS2, RCAN2, DLST, PLEKHG4,
VSIR, EVC, PACS1, DNAJB2, COLEC12, CD248, GRINA, RTL5, BACE1, PGRMC2, MAP3K3, FAM20C, MYO1C, MAN2B2, ZNF865, MXRA5, MGAT4B, HSPG2, CRAT, SELENON, MAN1A1, KIAA0930, LRRC32, RPS6KA2, GALNT15,
RABGAP1, HDAC5, SWAP70, MARK4, UBALD2, NTN1, TMEM200B, SIRPA, ADAMTS5, FN1, CLIP2, ATP8B2, RCN3, STS, ZNF395, ADAM33, GAS1, TENM2, MRC2, AP2A2, MOB3A, PPDPF, APLP2, ARAP1, SOX12,
BOC, EPHX1, AKT2, SH2D4A, LTBP2, SHISAL1, FBLN5, EPS8L2, CLEC3B, RNASEH2CP1, AP2A1, C6orf89, WIPF1, SNX1, RNPEPL1, SNED1, INF2, KCNK2, CACNA2D4, FNBP1, CLSTN1, TESK1, NATD1, IRS2, CACNA1C,
PLXND1, SETD7, MYPOP, CXCL12, HOXC4, MXRA8, GLIS2, PRRX1, AHNAK2, CSMD2, TMEM250, RNH1, SSC5D, ELFN1, LRP1, HOXC5, RP11-805F19.4, IGFBP4, RP11-958N24.1, IER5L, BCL9L, ANGPTL2, ACR, LOX, SLC2A4RG,
ALDH3B1, TLN2, CNOT12, CEP170B, FKBP9, TGFB1, SNX21, TWIST1, NDRG1, TFE3, VEGFB, ARHGAP23, CD99L2, ANPEP, TECPR2, ZCCHC14, TMEM47, TRAF7, HDAC7, GBE1, EEIG1, ZHX3, RFNG, WBP1L, CYBRD1,
PABPC4, SEMA6C, AP5Z1, AC234582.2, CSNK1G2, PKN1, MGAT1, IL1R1, TPRG1L, CNTN3, LRP3, PLBD2, SHOX2, TNXB, PELI3, CTDSP2, LAMA4, NLGN2, CDON, WDR81, TMEM8B, EHBP1L1, CPXM2, PRKACA, HOXC10
